Organism: Homo sapiens
Source: Harmonizome dataset Pathway Commons Protein-Protein Interactions
Set type: interacting protein
Association: protein-protein associations from low-throughput or high-throughput protein-protein interaction data
Measurement: association by data aggregation

Genes (36):
- ATF1 (activating transcription factor 1)
- ATXN1 (ataxin 1)
- BACH1 (BTB domain and CNC homolog 1)
- CAMK2D (calcium/calmodulin dependent protein kinase II delta)
- CAMK2G (calcium/calmodulin dependent protein kinase II gamma)
- CASP8AP2 (caspase 8 associated protein 2)
- CD34 (CD34 molecule)
- CDC34 (cell division cycle 34, ubiquitin conjugating enzyme)
- CDK1 (cyclin dependent kinase 1)
- CREB1 (cAMP responsive element binding protein 1)
- CREB3L1 (cAMP responsive element binding protein 3 like 1)
- CREB3L3 (cAMP responsive element binding protein 3 like 3)
- CREB3L4 (cAMP responsive element binding protein 3 like 4)
- CREBBP (CREB binding lysine acetyltransferase)
- CSNK1A1 (casein kinase 1 alpha 1)
- CSNK2A1 (casein kinase 2 alpha 1)
- CSNK2A2 (casein kinase 2 alpha 2)
- EMP3 (epithelial membrane protein 3 (MAM blood group))
- FHL5 (four and a half LIM domains 5)
- GSK3A (glycogen synthase kinase 3 alpha)
- GSK3B (glycogen synthase kinase 3 beta)
- HDAC1 (histone deacetylase 1)
- JUN (Jun proto-oncogene, AP-1 transcription factor subunit)
- KCNIP3 (potassium voltage-gated channel interacting protein 3)
- MAPK3 (mitogen-activated protein kinase 3)
- NFIL3 (nuclear factor, interleukin 3 regulated)
- NRF1 (nuclear respiratory factor 1)
- PIAS3 (protein inhibitor of activated STAT 3)
- PRKACA (protein kinase cAMP-activated catalytic subunit alpha)
- PRKCA (protein kinase C alpha)
- SP100 (SP100 nuclear body protein)
- SPI1 (Spi-1 proto-oncogene)
- TAF4 (TATA-box binding protein associated factor 4)
- TBP (TATA-box binding protein)
- UBC (ubiquitin C)
- UBE2I (ubiquitin conjugating enzyme E2 I)

Gene set: CREM
cAMP responsive element modulator. This gene encodes a bZIP transcription factor that binds to the cAMP responsive element found in many viral and cellular promoters. It is an important component of cAMP-mediated signal transduction during the spermatogenetic cycle, as well as other complex processes. Alternative promoter and translation initiation site usage allows this gene to exert spatial and temporal specificity to cAMP responsiveness. Multiple alternatively spliced transcript variants encoding several different isoforms have been found for this gene, with some of them functioning as activators and some as repressors of transcription. [provided by RefSeq, Jul 2008] (NCBI Entrez Gene Database, 1390)
Link: http://www.ncbi.nlm.nih.gov/gene/1390
